FOXN2 (forkhead box N2)
Homo sapiens, ChEA3 tissue library, liver

Content: genes co-expressed with the factor in samples of this tissue

Co-expressed genes (300):
MORC3, DCUN1D1, EPS15, ALS2, PDIK1L, TPP2, BACH1, TBC1D23, LIN54, ERI2, USP15, MIER1, ZNF24, CARNMT1, ATP11B, RMND5A, WNK3, NPAT, SENP6, RNF138, LBR, OSBPL8, ICE2, TRPM7, OPA1,
CENPC, EPB41, PPIP5K2, SCYL2, SP4, GCSAML, FNIP1, MTREX, BMP2K, CPEB4, PTAR1, RAPGEF2, KLF3, CLCN3, VCPIP1, CEP120, DCP2, SLC39A8, JAK2, PIKFYVE, ZNF148, ZNF175, SAMSN1, TOPORS, SGMS1,
MAPK14, AFTPH, LRRC40, XK, H1-4, DPRXP1, TRAPPC8, PPP4R3B, NBAS, H1-3, TEC, NUP50, FRRS1, UBR3, ARMC8, HBBP1, H2BC27P, CLCN4, YOD1, ARL5A, PPM1A, BTK, SMC5, CD36, TFRC,
SIGLEC6, LIN7C, RICTOR, USP24, RO60, STRN, CHD1, XRN1, H2BC9, HBS1L, PHF6, GABPA, TMED8, H1-5, TAFA2, GEN1, ZNF451, TRIM33, ATAD2B, EXOC5, TXNDC16, AFF1, SENP7, SYCP2L, H1-2,
YTHDC2, ITGA4, MOB1B, EIF4EP1, RHAG, ERBIN, IL9R, RP11-549L6.2, CRYBA4, H3C4, FCHO2, KIAA1586, NUDT4, PANK3, ANK1, ST8SIA6, LTN1, TMPO, ZGRF1, DCLRE1A, MPP1, ALG10B, XPO4, CREBRF, DMXL1,
IFNK, KBTBD8, H2AC18, GAB3, SPN, ZNF121, PCGF5, PROKR1, LXN, SLC25A37, UBR2, KIT, LYSMD3, GAB1, HMGB3P27, RBM27, USP32, HLTF, USP12, RP11-432B6.1, QTRT1P1, SPTA1, NTRK1, WAPL, RP11-474L11.5,
KNL1, KRIT1, TENT2, PIP5K1B, CPED1, PDS5B, FAM76B, MBTD1, RP11-209D20.2, RSL24D1P8, SP3, QKI, LMBRD2, SPAST, DPY19L2P1, AC005477.1, LARP4, SLC25A46, RIF1, RP11-454L9.2, ETNK1, PHF3, JARID2, SPTB, H2BC14,
RP13-228J13.6, SOFU1, AGPAT5, PRG2, AKAP4, WDR7, MIS18BP1, FNIP2, SIKE1, GPR52, RB1, CFAP77, CMTR2, KATNBL1P3, SRSF10, NRSN1, ZBTB11, TAL1, HPGDS, ASIC4, MAS1LP1, CEP57L1, RP11-506H20.2, AP5M1, SACK1A,
ITCH, SLC25A40, RAPGEF6, WSCD2, CTD-2381F24.1, RFESD, OR2AT4, TRIM67, PDS5A, FBXL4, KCNH2, BNIP2, GCM2, POLK, SMC6, RYBP, PICALM, PRG3, CPOX, IKZF5, SMARCAD1, SLC40A1, PPP1R12A, VPS13A, SLC25A21,
RP11-20B24.3, ACAP2, RP11-613F22.6, CPA3, UBR1, HMGN1P8, ATP1B4, SSX2IP, STXBP3, CEP44, AC004381.6, MKLN1, MDN1, SDHCP3, CDC40, TAF4B, TRMT1L, SRBD1, GTF2A1, RBM41, ATG14, MPHOSPH9, RP11-107K17.2, HMGB1, KIAA1143,
PSME4, ABHD18, CSNK1G2P1, HAUS6, ZDHHC17, HIPK1, SCAF11, GPCPD1, ABCE1, RP11-673D15.9, RP11-225N10.3, THUMPD1, TRAPPC6B, CHUK, BRCA2, DUTP7, RNF144A, PCF11, TOMM70, CDC27, MED23, RP11-177N22.2, RP11-278C7.2, ATM, KLHL24,
AMMECR1, FGFR1OP2, ATP6V0A2, RP3-425C14.6, RP11-430C7.2, RP4-814D15.1, CCDC66, LRRCC1, CEP57, HSPE1P13, KIF5A, DDI2, ATE1, RB1CC1, RP11-575G13.2, CAB39, ATP5MFP1, SNRPGP18, ZFAND4, RSBN1, SUZ12, ABCB7, MARCHF7, LMO2, ARHGAP15
